Phenotype: Absent/shortened outer dynein arms
Species: Homo sapiens
Database: Human Phenotype Ontology gene annotations
Identifier: HP:0200109
Parent terms: is a Absent/shortened dynein arms

Genes with this phenotype in their diseases (1):
- NME8 (NME/NM23 family member 8): primary ciliary dyskinesia 6 (OMIM:610852)
